Organism: Homo sapiens
Source: MSigDB 2026.2.Hs, Human Phenotype Ontology

Members (718):
AARS1, ABCC8, ABL1, ACADM, ACADS, ACTA1, ACTG2, ADAMTS15, ADAMTS3, ADAMTSL2, ADAR, ADAT3, ADCY6, ADGRG1, ADGRG6, AGTPBP1, AHSG, AIFM1, AIMP2, ALDH3A2, ALG1, ALG12, ALG13, ALG14, ALG2,
ALG3, ALG8, ALG9, ALPK3, ALX1, ALX3, AMER1, ANKRD55, ANO5, ANTXR2, AP1S2, AP4B1, AP4E1, AP4S1, APC2, ARID1B, ARPC4, ARSB, ARX, ASAH1, ASCC1, ASXL1, ASXL3, ATAD1, ATM,
ATP11A, ATP2A1, ATP6V1A, ATP6V1E1, ATPAF2, ATRX, AUTS2, B3GALT6, B4GALT7, B9D2, BANF1, BCL11A, BCOR, BCR, BGN, BHLHA9, BICD2, BIN1, BLTP1, BMPR1A, BRCA2, CACNA1A, CACNA1C, CACNA1E, CANT1,
CAPN3, CARS1, CASZ1, CAV1, CAVIN1, CCBE1, CCDC22, CCDC32, CCDC47, CCN2, CCN6, CCR6, CD247, CDC42, CDC45, CDC6, CDH3, CDK13, CDK5, CDON, CDT1, CEP55, CFL2, CHASERR, CHAT,
CHD7, CHEK2, CHMP1A, CHN1, CHRNA1, CHRNB1, CHRND, CHRNE, CHRNG, CHST14, CHST3, CLCF1, CLCN3, CLDN11, CLIC2, CLPB, CNTN1, CNTNAP1, COG1, COG5, COG8, COL11A1, COL11A2, COL12A1, COL17A1,
COL1A1, COL25A1, COL2A1, COL3A1, COL6A1, COL6A2, COL6A3, COL7A1, COQ4, COQ7, CREBBP, CRIPTO, CRKL, CRLF1, CSGALNACT1, CTCF, CTDP1, CTSC, CUL4B, DARS2, DBR1, DCHS1, DCX, DEGS1, DHCR24,
DHODH, DISP1, DLK1, DLL1, DLL3, DMD, DNA2, DNAJB6, DNM2, DOK7, DPAGT1, DPH1, DPH2, DPM1, DPM2, DRG1, DSE, DSP, DST, DUSP6, DVL1, DVL3, DYM, EBP, ECE1,
ECEL1, EED, EEFSEC, EFNB1, EIF5A, ELN, EMD, EMG1, EMILIN1, EMX2, EP300, EPB41L1, EPCAM, ERBB3, ERCC1, ERCC2, ERCC3, ERCC4, ERCC5, ERCC6, ERCC8, ERGIC1, ERI1, ERLIN2, ESCO2,
EXOC2, EXOC7, EXOC8, EXOSC3, EXOSC5, EXOSC8, EXOSC9, EZH2, FAM20C, FANCC, FAT4, FBN1, FBN2, FBXO11, FBXO22, FBXO28, FEM1B, FERMT1, FGD1, FGF17, FGF8, FGFR1, FGFR2, FGFR3, FHL1,
FIBP, FIG4, FILIP1, FITM2, FKBP10, FKRP, FKTN, FLNA, FLRT1, FLVCR1, FOXH1, FOXP1, FUCA1, FZD2, GABRD, GAD1, GAS1, GBA1, GBE1, GCH1, GCK, GDAP1, GDF5, GFM2, GFPT1,
GJA1, GJA5, GJA8, GLDN, GLE1, GLI2, GLI3, GLUL, GMNN, GMPPB, GNB2, GNPAT, GNPNAT1, GNPTAB, GNRH1, GNRHR, GOLGA2, GON7, GORAB, GPC3, GPC4, GPKOW, GPT2, GRID2, GTF2E2,
GTF2H5, GTPBP2, GUSB, H1-4, H3-3A, H4C9, HACD1, HBA1, HBA2, HES7, HINT1, HLA-DRB1, HOXD13, HPDL, HS6ST1, HSPD1, HSPG2, HUWE1, IARS2, IBA57, IDH1, IDS, IDUA, IFIH1, IGHMBP2,
IL2RA, IL2RB, IL6ST, IMPDH2, INPP4A, INS, IPO8, IRF5, ITCH, ITGA6, ITGA7, ITGB4, ITGB6, JUP, KAT6B, KBTBD13, KCNAB2, KCNJ11, KCNJ6, KCNK3, KCNK9, KCNN3, KDM5B, KDM5C, KIAA0753,
KIDINS220, KIF14, KIF15, KIF1A, KIF21A, KIF26A, KIF5C, KISS1, KISS1R, KLC2, KLHL40, KLHL41, KLHL7, KRAS, KRT1, KRT16, KRT9, KY, L1CAM, LAGE3, LAMA2, LAMA5, LAMB3, LARGE1, LBR,
LEMD3, LFNG, LGI1, LGI4, LIFR, LMBR1, LMBRD2, LMNA, LMNB1, LMOD3, LMX1B, LONP1, LPIN2, LSM11, LSS, LTBP4, LUZP1, LZTR1, MAF, MAFB, MAGEL2, MAN1B1, MAP3K20, MAP3K7, MAPK1,
MBTPS2, MECP2, MED12, MED13L, MED16, MED25, MEG3, MEGF10, MEGF8, MESP2, MET, MFN2, MKS1, MLH1, MLXIPL, MMP1, MMP2, MMP23B, MORC2, MPDU1, MPLKIP, MSH2, MSH6, MSL3, MTM1,
MTMR14, MTRFR, MTX2, MUSK, MUTYH, MYBPC1, MYH2, MYH3, MYH7, MYH8, MYL1, MYL11, MYL2, MYMK, MYO18B, MYO9A, MYOD1, MYOT, MYPN, NAA10, NACC1, NALCN, NARS1, NDE1, NDUFAF4,
NEB, NEDD4L, NEFL, NEK9, NHLH2, NIPBL, NKAP, NKX3-2, NLRP3, NOD2, NODAL, NOG, NPAT, NPPA, NR4A2, NRCAM, NSD1, NSDHL, NSMF, NSRP1, NT5C2, NUP107, NUP133, NUP188, NUP88,
NXN, OCRL, ORC1, ORC4, ORC6, OSGEP, OTUD5, OTUD6B, PAX3, PAX7, PDGFRB, PDHA1, PDPN, PDX1, PERP, PEX1, PEX2, PEX5, PEX6, PEX7, PHACTR1, PHF6, PHGDH, PI4KA, PIEZO2,
PIGA, PIGL, PIGN, PIGP, PIGS, PIK3CA, PIP5K1C, PLA2G6, PLAA, PLCH1, PLEC, PLOD2, PLOD3, PLP1, PLXND1, PMM2, PMS1, PMS2, POLD1, POLE, POLR3A, POLR3GL, POMK, POMT1, POMT2,
POP1, POR, PPP1R21, PPP2R5D, PPP3CA, PPT1, PQBP1, PRDM16, PRDM5, PRG4, PRKCZ, PROK2, PROKR2, PSMB4, PSMB8, PSMG2, PTBP1, PTCH1, PTF1A, PTPN2, PTPN22, PYCR1, PYCR2, RAB18, RAB23,
RAB3GAP1, RAB3GAP2, RAPSN, RBM28, RBMX, REEP1, REL, RERE, REV3L, RFC1, RFT1, RIC1, RIPK4, RIPPLY2, RNASEH2A, RNASEH2B, RNASEH2C, RNF113A, RNF13, RNU4ATAC, RNU5B-1, RNU6ATAC, RNU7-1, ROR2, RPL10,
RPS20, RTL1, RTTN, RYR1, RYR3, SALL4, SAMHD1, SATB2, SCARF2, SCN4A, SCN5A, SCYL2, SDHA, SDHB, SEC31A, SELENON, SEMA4A, SETBP1, SF3B4, SGCA, SGCG, SGSM3, SH3PXD2B, SHH, SHPK,
SIL1, SIX3, SKI, SLC12A6, SLC16A2, SLC18A3, SLC1A2, SLC1A4, SLC25A19, SLC25A46, SLC26A2, SLC29A3, SLC2A10, SLC35A2, SLC35A3, SLC39A13, SLC39A14, SLC5A7, SLC6A9, SLC9A6, SLURP1, SMAD2, SMAD3, SMAD4, SMARCA2,
SMARCAD1, SMC1A, SMG9, SMOC1, SMPD4, SMS, SNAPIN, SNX14, SON, SOX10, SPART, SPEN, SPRY4, SRPX2, STAC3, STAG2, STAT3, STAT4, STIL, STIM1, SUCLG1, SUPT7L, SUZ12, SYNE1, SYNE2,
SYT1, TAC3, TACR3, TAF4, TAPT1, TARS1, TBC1D20, TBC1D2B, TBC1D32, TBCB, TBCD, TBR1, TBX15, TBX2, TBX3, TBX4, TBX6, TCTN3, TDO2, TGDS, TGFB2, TGFB3, TGFBR1, TGFBR2, TGIF1,
TGM1, THOC2, THOC6, TLK2, TMEM107, TMEM43, TMEM63B, TMEM70, TNNC2, TNNI2, TNNT3, TOP2B, TOR1A, TOR1AIP1, TP53RK, TP63, TPM2, TPM3, TPRKB, TRAK1, TREX1, TRIP13, TRIP4, TRPS1, TRPV3,
TRPV4, TSEN54, TTN, TUBA1A, TUBB3, TWIST2, UBA1, UBE4B, UCHL1, UPF3B, USP7, VAMP1, VIPAS39, VMA21, VPS11, VPS33A, VPS33B, VPS53, VRK1, VWA1, WDR11, WDR4, WDR73, WDR83OS, WIPI2,
WNT5A, WSB2, XPO1, XYLT1, YRDC, YY1, ZBTB20, ZBTB42, ZC4H2, ZDHHC9, ZEB2, ZIC2, ZMPSTE24, ZNF335, ZNF407, ZNF469, ZNHIT3, ZPR1

Gene set: HP_FLEXION_CONTRACTURE
Flexion contracture. A flexion contracture is a bent (flexed) joint that cannot be straightened actively or passively. It is thus a chronic loss of joint motion due to structural changes in muscle, tendons, ligaments, or skin that prevents normal movement of joints. [https://orcid.org/0000-0002-0736-9199]
Exact source: HP:0001371
